Organism: Homo sapiens
Source: Harmonizome dataset GO Biological Process Annotations 2015
Set type: biological process

Genes (123):
CFB, DMBT1, PLA2G1B, C9, CD55, MBL2, IFNA4, DEFA6, MASP2, CFI, C1QBP, C6, SPON2, TFE3, CD83, IFNE, C2, IFNA17, RGCC, IFNB1, LTA, SERPING1, CAMP, TNF, C1R,
POU2AF1, GATA3, RNASE7, CFD, SUSD4, YTHDF2, LY86, NOTCH2, FOXJ1, CLU, FCN1, CR1, C1QB, KRT1, HLA-E, C8B, CCR6, PDCD1, BPIFA1, CRP, FCN3, BST2, H2BC21, C1S, CFP,
VSIG4, CFH, DEFB1, POU2F2, IFNA6, IFNA5, MASP1, JCHAIN, PAX5, CCL2, IFNA14, IFNK, TNFRSF21, RBPJ, DEFA3, DEFA4, CD46, PSMB10, FGB, C5, IL6, CD28, IFNG, H2BC12, IFNA8,
H2BC11, IFNA7, ZP3, GPI, BST1, LTF, C8G, C1RL, TRAF3IP2, BLNK, GPR183, AIRE, SH2D1A, MNX1, ST6GAL1, TFEB, FGA, IL36RN, FCN2, TREM2, CR2, EBI3, RPL39, C4BPA, NOTCH1,
C1QC, IFNA10, DEFA5, EXO1, TREM1, LOC102724334, CFHR5, C8A, BCL3, CFHR1, IFNW1, C4BPB, HLA-DQB1, MEF2C, IL7, MS4A1, C7, C3, IFNA21, BCL2, IFNA16, C1QA, RNASE3

Set: humoral immune response
An immune response mediated through a body fluid. (Gene Ontology, GO_0006959)
Link: http://amigo.geneontology.org/amigo/term/GO:0006959
